Organism: Homo sapiens
Source: DISEASES (Jensen lab), knowledge channel; confidence from 1 to 5

Genes annotated directly (1):
- PSMB8 (proteasome 20S subunit beta 8): confidence 5, MedlinePlus

Term: proteasome-associated autoinflammatory syndrome 1
A proteasome-associated autoinflammatory syndrome that is characterized by early childhood onset of annular erythematous plaques on the face and extremities with subsequent development of partial lipodystrophy and laboratory evidence of immune dysregulation and that has material basis in homozygous or compound heterozygous mutation in the PSMB8 gene on chromosome 6p21. Digenic forms of PRAAS1 can be caused by heterozygous mutation in the PSMB8 gene and heterozygous mutation in either the PSMA3 gene on chromosome 14q23 or in the PSMB4 on chromosome 1q21.
Identifier: DOID:0050553
Synonyms: ALDD; autoinflammation, lipodystrophy, and dermatosis syndrome; CANDLE; chronic atypical neutrophilic dermatosis with lipodystrophy and elevated temperature syndrome; JMP syndrome; joint contractures, muscular atrophy, microcytic anemia, and panniculitis-induced lipodystrophy
Parent terms: is a autosomal recessive disease; is a proteasome-associated autoinflammatory syndrome; is a digenic disease
